FERMT2 (Homo sapiens): relations recorded in MSigDB transcription factor motif sets

FERMT2 has its expression controlled by GATA1; MAZ; PAX4; PTF1A; RUNX2.